# positive regulation of endocytosis (GO:0045807)

Organism: Caenorhabditis elegans
Source: WormEnrichr library GO Biological Process AutoRIF
Set type: genes linked to the term through PubMed papers that mention both

Genes (13):
- dlk-1 (Mitogen-activated protein kinase kinase kinase dlk-1)
- arf-6 (ADP-ribosylation factor 6)
- rab-5 (small monomeric GTPase)
- glr-1 (Glutamate receptor 1)
- vps-34 (Phosphatidylinositol 3-kinase catalytic subunit type 3)
- dyn-1 (Dynamin)
- lig-4 (DNA ligase IV)
- sma-6 (Serine/threonine-protein kinase receptor sma-6)
- wee-1.3 (Membrane-associated tyrosine- and threonine-specific cdc2-inhibitory kinase wee-1.3)
- lgg-1 (Protein lgg-1)
- rpm-1 (E3 ubiquitin-protein ligase rpm-1)
- lst-4 (PX domain-containing protein;Sorting nexin lst-4)
- daf-4 (Cell surface receptor daf-4;Serine/threonine-protein kinase receptor;receptor protein serine/threonine kinase)
